Organism: Rattus norvegicus
Source: Gene Ontology annotations
Aspect: biological process
Evidence codes: ISO sequence orthology

Genes annotated directly (1):
- Trpv4 (transient receptor potential cation channel, subfamily V, member 4): acts upstream of or within, ISO

Further genes annotated to more specific terms (22):
Mir451a, Mir9-3, Slc12a1, Mir99a, Mir9-2, Akr1b1, Mir137, Abcb1a, Mir30b, Mir9-1, Mir7b, Pck1, Mir29b-3, Xrcc6, Mir29b1, Fbp1, Xrcc5, Mir204, Mir100, Fxyd2, Akt1, Mir29b2

GO term: hyperosmotic salinity response
Any process that results in a change in state or activity of a cell or an organism (in terms of movement, secretion, enzyme production, gene expression, etc.) as a result of detection of, or exposure to, an increase in the concentration of salt (particularly but not exclusively sodium and chloride ions) in the environment.
Identifier: GO:0042538
Synonyms: response to hyperosmotic salt stress
Parent terms: is a hyperosmotic response; is a response to salt stress
Child terms with annotated genes: cellular hyperosmotic salinity response (22)
